Gene list: TG(18:2(9Z,12Z)/22:4(7Z,10Z,13Z,16Z)/18:2(9Z,12Z))
Species: Homo sapiens
Database: Harmonizome dataset HMDB Metabolites of Enzymes
Link: http://www.hmdb.ca/metabolites/HMDB52711
Set type: metabolite
Association: protein-metabolite associations by manual literature curation
Measurement: association by literature curation

Genes (34):
- PLB1 (phospholipase B1)
- LIPF (lipase F, gastric type)
- APOA1 (apolipoprotein A1)
- DGAT1 (diacylglycerol O-acyltransferase 1)
- APOB (apolipoprotein B)
- LIPE (lipase E, hormone sensitive type)
- LPL (lipoprotein lipase)
- MOGAT1 (monoacylglycerol O-acyltransferase 1)
- PNPLA4 (patatin like domain 4, phospholipase and triacylglycerol lipase)
- APOA4 (apolipoprotein A4)
- P4HB (prolyl 4-hydroxylase subunit beta)
- CPT2 (carnitine palmitoyltransferase 2)
- MTTP (microsomal triglyceride transfer protein)
- APOE (apolipoprotein E)
- LIPG (lipase G, endothelial type)
- LIPC (lipase C, hepatic type)
- PNLIPRP1 (pancreatic lipase related protein 1)
- DGAT2 (diacylglycerol O-acyltransferase 2)
- PNLIP (pancreatic lipase)
- SLC27A1 (solute carrier family 27 member 1)
- CETP (cholesteryl ester transfer protein)
- MOGAT2 (monoacylglycerol O-acyltransferase 2)
- CPT1B (carnitine palmitoyltransferase 1B)
- PNLIPRP2 (pancreatic lipase related protein 2 (gene/pseudogene))
- APOC3 (apolipoprotein C3)
- APOA5 (apolipoprotein A5)
- PNPLA3 (patatin like domain 3, 1-acylglycerol-3-phosphate O-acyltransferase)
- MGLL (monoglyceride lipase)
- CPT1A (carnitine palmitoyltransferase 1A)
- CES1 (carboxylesterase 1)
- LIPA (lipase A, lysosomal acid type)
- CEL (carboxyl ester lipase)
- MOGAT3 (monoacylglycerol O-acyltransferase 3)
- CD36 (CD36 molecule (CD36 blood group))
